Organism: Rattus norvegicus
Source: MSigDB C2, Enrichment Map gene sets
Note: members projected from human orthologs

Genes (20):
Akt1, Bad, Casp9, Chuk, Faslg, Foxo1, Foxo3, Foxo4, Ghr, Hsp90aa1, Ikbkb, Ikbkg, Nfkb1, Nfkbia, Pdpk1, Pik3cg, Pik3r1, Ppp2ca, Rela, Ywhah

Pathway: BIOCARTA_AKT_PATHWAY
